Organism: Homo sapiens
Source: Orphanet rare diseases and associated genes

Associated genes (1):
- MOCS1 (molybdenum cofactor synthesis 1): disease-causing germline mutation(s) (loss of function)

Disease: Sulfite oxidase deficiency due to molybdenum cofactor deficiency type A
Identifier: ORPHA:308386
Parent terms: is a Sulfite oxidase deficiency due to molybdenum cofactor deficiency
